PMC11558691-tables5_bbae592.xlsx-SOX17-Genes_SOX17
Homo sapiens, Harmonizome dataset Rummagene Transcription Factor Associations 2026

Study: PMC11558691
Set type: transcription factor
Association: gene-transcription factor associations from automated text-mining of biomedical literature
Measurement: association by text-mining

Genes (17):
- S100A16 (S100 calcium binding protein A16)
- SLC43A1 (solute carrier family 43 member 1)
- UPK1B (uroplakin 1B)
- PCSK1 (proprotein convertase subtilisin/kexin type 1)
- KLRG1 (killer cell lectin like receptor G1)
- TTN (titin)
- SLC4A4 (solute carrier family 4 member 4)
- EDNRB (endothelin receptor type B)
- PCDH18 (protocadherin 18)
- ENOX1 (ecto-NOX disulfide-thiol exchanger 1)
- ST8SIA4 (ST8 alpha-N-acetyl-neuraminide alpha-2,8-sialyltransferase 4)
- GPNMB (glycoprotein nmb)
- NEGR1 (neuronal growth regulator 1)
- CNN1 (calponin 1)
- DCHS2 (dachsous cadherin-related 2)
- ITGAV (integrin subunit alpha V)
- GRM1 (glutamate metabotropic receptor 1)
